Organism: Homo sapiens
Source: miEAA, miRPathDB Reactome mature

microRNAs (8):
hsa-miR-1238-5p hsa-miR-451a hsa-miR-4758-5p hsa-miR-488-3p hsa-miR-6515-5p hsa-miR-6730-5p hsa-miR-6745 hsa-miR-6759-5p

microRNA set: TBC/RABGAPs
